PROPANTHELINE BROMIDE
Homo sapiens, DSigDB

Evidence: PubChem bioassay activity

Targets (7):
- PPARG (peroxisome proliferator activated receptor gamma): Ratio Potency (uM) 38.8952 uM
- ABCB1 (ATP binding cassette subfamily B member 1)
- CHRM4 (cholinergic receptor muscarinic 4)
- NFE2L2 (NFE2 like bZIP transcription factor 2): Potency 4.6109 uM; Potency 5.1735 uM
- RGS4 (regulator of G protein signaling 4)
- CHRM5 (cholinergic receptor muscarinic 5)
- CHRM1 (cholinergic receptor muscarinic 1)
